Lymphoma_Chin09_1201genes
Homo sapiens, GeneSigDB

Supplementary Table 1 Genes whose expression is changed by at least two-fold with a P-value less than 0.005 in BJAB-REL?TAD1 cells Listed are the 1201 genes (663 upregulated; 538 downregulated) whose expression is altered by ò 2-fold with a P-value < 0.005 in BJAB-REL?TAD1 cells.  Genes are in order of relative expression change:  the genes most highly increased in BJAB-REL?TAD1are listed at the top  whereas genes whose expression is most greatly decreased are listed at the bottom of the table.  P-values less than E-46 are listed as óE-46. 

Tissue: Lymphoma
Study organism: Human
Platform: Agilent_HumanGenome
Source paper: PMID 19377508, SuppTable11

Genes (716):
GRID1 CCL22 AGR2 TDH HCAR3 EP400 ATF3 ITSN2 HACD2 ADGRE2 FNDC1 LFNG C17orf67 TESMIN WDR35 CD1A BCL2 FGD2 KLHL3 CYCS AMMECR1 DENND2D MOCOS SGCE BMX
S100A14 GPR155 CETP NEBL HIP1 IFNGR1 CDKN1A STRA6 PPARGC1A PPARG PLAT MARCKS GPD2 PTPN3 SPARCL1 SCN3A CCM2L CD151 DHRS9 TEAD4 RFFL CCDC85A GNA15 DEXI NPAS3
OMG INHBE PTGER4 CCL17 CD83 LILRB2 ABCA3 PTPRN2 IL22RA1 ATP10A PARP15 EVI2A YPEL4 ALPK2 KCNQ2 PITPNM2 NTNG1 NTRK3 ASMT MEIS1 SOCS2 HOXA7 POLR3E TPD52L1 TUBAL3
CHCHD6 AEBP1 PCDH11Y POPDC3 AP3D1 GRM8 PDE4D NRG4 SMOX SECTM1 PLA1A HIPK2 PBX1 TBC1D16 TANC2 ATCAY SPAG16 TNNI2 NAV2 ARID5B ROBO1 KCNS3 MFAP5 SELL COL20A1
AKAP5 COL2A1 BCAS1 NXN ATP5PF SMPD3 RNF141 SLC6A13 TAT CAPS2 ITPKA GRIK2 ARPP21 NFAM1 PPP1R16B TMEM132B TIMP1 FJX1 GNG8 CDH22 GUCY1B1 ACP6 MYLK GPR19 NFKBIZ
PTGS1 NMT2 SSBP2 LCP2 SSPN CALCRL ZPBP AMPD3 VCAM1 CD109 MISP EPS8 GPD1 RHOU BCAR3 LAPTM4B CXCL13 SNAI2 AOC1 TUBB3 BTNL8 SNED1 SERPINE2 KIF26B ID1
CD44 ITGA6 PRKCE OLR1 MMP9 HCK APCDD1 FMN1 PFN2 CTNNA3 PLA2G4C PRRG4 COLEC11 AGPAT4 SIM1 CXCR4 DNAH8 LRRTM4 ENAH PLXNC1 NLGN1 KBTBD3 TMOD1 GADD45B PCDH9
DPF3 PDCD4 KLF2 SLC4A4 ABCC8 MYH8 PIK3CG TPM2 DOCK3 AQP11 KCNN4 RGS9 KHDRBS3 GRIN2C TNFSF8 CD6 KLHL1 STXBP6 SERPINB10 SGPP2 BTBD3 CKM MC4R IL4I1 TALDO1
CX3CL1 HECW2 MIX23 ITGAX ADGRE5 RTN1 PYGL NR2F1 CFLAR HIPK3 BRI3BP SEMA3A ADGRG1 SERPINA11 PLCB1 ADAMDEC1 EPHA4 PREX1 RAPGEF2 CCDC197 LAMP3 CD1C PLAC8 FGFR1 MPDZ
FSD2 RIF1 C9orf57 EPB41L4A ZNF77 TAS2R60 CDKN1C IRF4 FXYD2 APOLD1 ACTG2 DUSP22 HEBP1 FSTL5 MYO1B SMAD1 PTPRT NPR1 IL6 ABCA5 TIMD4 NEIL2 H3C8 TNFSF11 LAPTM5
MAP2K6 GAB2 TLL1 TAL2 MATN1 DLK1 ZPBP2 RASSF4 PBX4 SCN9A ENTPD1 RGS18 KCNJ1 CFAP61 JCHAIN TGIF2LY BCL2L1 LUM TULP2 SBF2 CD38 PDE4DIP CDC42EP3 ATP6V1G3 MAGI3
RRAGD HTR2B CD69 FBXL14 ARMC12 RAB11FIP2 CTNND2 LAMC3 RPS6KA2 ABCA8 MLPH TNFSF4 RXRA IGSF11 SCHIP1 KIRREL2 SPOCK2 LITAF SORCS3 CD244 HBA1 BCL2A1 TENT5C ACTL8 ZDHHC14
HES1 SIRPA IGFBPL1 PIP5K1B KREMEN1 CNR1 MICA PHACTR1 TCF7L2 ZBTB10 ZNF575 PPFIA2 IL6ST VEGFD CYP2C9 EPB41L1 SLC18A1 TNFAIP2 HMOX1 CHI3L2 SERPINF1 CD3D GPR141 MYO7A DPYD
SERTAD4-AS1 VCX CCR7 DUSP16 TNFRSF8 HCAR2 MRAS MIR1915HG LAMB3 JAML VDR SLC22A4 TBXAS1 ATP6V1C2 KLF6 PIP ZNF350 NRAP MUCL3 MYADM MAT1A SLC39A9 PROS1 CCL18 LAIR1
TBC1D4 IL7 STAG3 TAFA2 SLCO2B1 SYT4 CA2 POU2AF1 DPEP2 BATF RAPGEF4 CNTN4 CPNE8 ALDH1A1 ACSBG2 TRIM9 HEY1 SYT13 CREB3L1 EFEMP1 TYROBP PGLYRP4 FPR1 TCL1A CCL25
DCN LINC00589 TPCN2 PLEKHA5 DEPP1 ZC3H12C ESR1 CLIC2 FAF1 PAPSS2 UEVLD COL4A3 COL27A1 AP2A2 ABI3BP PATJ FBXL7 FYB1 CXCL10 ADAM28 CHFR MTSS1 EVA1C MSR1 XCL1
P2RX7 ELOVL3 THRSP LSAMP ME3 HSPA5 GHRHR HOXB6 RBM20 SWAP70 ITGB7 PTGIR PEBP4 IL19 LPP CNR2 SYNPO PDCL2 CDH9 ZNF222 RIN3 COL1A1 PTPRG LSP1 PTCHD1
MNDA EPB41L4B RIMS2 AQP1 MYH10 ADM HBG1 WNT10B KLHDC1 TRPC1 CCL3 NELL2 KCNMA1 MYB FEZ1 BACH2 MS4A4A C11orf21 STYXL2 TMCC2 CALML6 NKD2 SLN CD3G CLTRN
GLT8D2 SUCNR1 EFNB2 FCGBP SIGLEC17P KCNIP2 IGKC MDH1B SCN11A LHX2 TNNT1 FRK BMI1 HRK ATP1A4 MUC19 LEMD1 CASP5 DNM3 COL16A1 MELTF RBM11 MYRIP PIPOX RUBCNL
IL10 TF CD274 ACKR3 GDAP1L1 ITGAL HBA2 RNF125 SLC12A3 ID4 CASP4 WT1 LAD1 UPB1 RPLP2 KLHL14 MPHOSPH6 REL BOLA1 PDE11A TNFRSF11A ZNF382 LYST BDNF DUSP5
PAGE5 ARL13B LOXL4 HGS CTNND1 INPP4B MGP ATP11A PPIL6 SLC6A12 MCC NOX3 STAT4 SHANK2 CD302 SAFB2 CYP2E1 ZNF438 ZNRF3 TFEC IGHG1 AICDA ULK2 DLG2 OLFML2A
TMED6 JAK1 ST8SIA6 FOXD2 LMLN CAVIN2 CDH3 PRPH P4HA2 DMGDH FBXO4 CCDC7 FBLN1 NPR3 CRB1 CYP19A1 SNRK COL23A1 FBXO30 CSRP2 IKZF2 SIRPG RHEX CHST2 ROBO2
RDX CDH19 CD58 LIPF MSLN ADTRP DKK2 TLR4 GJB7 LRCH2 MAPK10 GFRA1 IRS2 GPC4 COL4A4 ALDH1A3 BDKRB1 SLC12A7 TBC1D8 WHRN BDKRB2 MMP19 ZBTB32 ADGRE1 PTPN14
PPFIBP2 OTOA RASAL2 PLEKHA6 SLC2A12 MAPDA STS CAMK4 RAVER2 IGLL1 SLC24A4 MAZ HSPA4L NHSL3 ZHX2 MME RNASE6 LGR4 SLC24A3 NOL4L IL32 NCAM2 ZBED2 KCNN2 SERTAD4
MARCO TRAF1 NAV3 ZNF563 AZGP1 PI15 GUCY1A1 FCER2 IGF1R HNRNPLL SLC28A3 PPP1R14A RNF150 SPIC EVI2B ABTB2 PROX1 PKIA GUCY2C JAM2 IFITM1 VCX3A DEAF1 TEAD2 GPR158
NMU IQSEC1 ITPR1 CBS WDR17 RDH12 PDGFD ADAMTS6 GNB3 VCX2 IMPG1 TNNI1 EBI3 DPYSL4 MAL GNAQ CLEC2D CX3CR1 MANSC1 LRTM2 ARHGEF4 CD96 BRD1 LRRIQ1 RNF149
TMEM100 SIRT3 SERPINI2 ATXN7L1 PTCRA NRTN PCOLCE2 SELENOP SLC16A4 TMEM40 LARGE2 PNOC TNFRSF4 SLC18B1 GPSM1 KLF7 SLITRK6 SPAG6 ANTXR2 CEACAM1 LAMA4 DYNC2H1 FKBP9 GRP RHOF
LAIR2 PRRT3 PROCR PPM1H SLC25A30 LIPC ROR2 CYP1A1 BCAN PURG KCNMB1 BACE2 HSPA1A PTPRC NAP1L5 CXCL11 MLC1 EPHB3 CHL1 CFH SNTB1 CD1D NUCB2 MAP6 COL13A1
TES ERBB2 PLD1 BMAL1 BANK1 SLAMF1 DMD MRPS27 BSPRY CACNA2D4 IL18 NREP CD72 LY75 TRIP10 IFITM2
